Organism: Mus musculus
Source: Enrichr library MGI Mammalian Phenotype 2017
Set type: genes associated with a phenotype

Genes (14):
- Cd8a (CD8 subunit alpha)
- Ciita (class II transactivator)
- Dock2 (dedicator of cyto-kinesis 2)
- Ets1 (Ets proto-oncogene 1, transcription factor)
- Ikbkb (inhibitor of kappaB kinase beta)
- Il15 (interleukin 15)
- Lck (lck proto-oncogene, Src family tyrosine kinase)
- Ptger1 (prostaglandin E receptor 1 (subtype EP1))
- Ptprc (protein tyrosine phosphatase receptor type C)
- Rasgrp1 (RAS guanyl releasing protein 1)
- Runx3 (runt related transcription factor 3)
- Sash3 (SAM and SH3 domain containing 3)
- Zap70 (zeta-chain (TCR) associated protein kinase)
- Zfp335 (zinc finger protein 335)

Gene set: MP:0008080 abnormal CD8-positive, alpha-beta T cell differentiation
